Organism: Mus musculus
Source: CellMarker 2.0
Tissue: Mesenteric lymph node
Condition: normal

Marker genes (1):
- MEL-14: experiment (PMID 1909300)

Cell type: T cell, Mesenteric lymph node
Cell Ontology: CL:0000084
Papers: Distribution of MEL-14+ cells in various lymphoid tissues. Immunobiology 1991 (PMID 1909300)
